Disease: autosomal dominant childhood-onset proximal spinal muscular atrophy with contractures
Species: Homo sapiens
Database: GenCC gene-disease validity submissions
Identifier: MONDO:0014121

Genes (1):
- BICD2 (BICD cargo adaptor 2): strong (autosomal dominant, Ambry Genetics); strong (autosomal dominant, Genomics England PanelApp); strong (autosomal dominant, Labcorp Genetics (formerly Invitae)) PMID:23664116 PMID:23664119; supportive (autosomal dominant, Orphanet) PMID:23664119; 2 more
